Organism: Homo sapiens
Source: Enrichr library Tabula Sapiens
Set type: marker genes of a cell type
Resource: https://tabula-sapiens-portal.ds.czbiohub.org/

Genes (100):
- RPS3A (ribosomal protein S3A)
- RPL32 (ribosomal protein L32)
- RPL39 (ribosomal protein L39)
- RPL3 (ribosomal protein L3)
- GAPDH (glyceraldehyde-3-phosphate dehydrogenase)
- RPL35A (ribosomal protein L35a)
- RPL7A (ribosomal protein L7a)
- UBA52 (ubiquitin A-52 residue ribosomal protein fusion product 1)
- HSP90AA1 (heat shock protein 90 alpha family class A member 1)
- RPS6 (ribosomal protein S6)
- STATH (statherin)
- MT-CYB (mitochondrially encoded cytochrome b)
- RPS7 (ribosomal protein S7)
- RPS4X (ribosomal protein S4 X-linked)
- RPL29 (ribosomal protein L29)
- CD74 (CD74 molecule)
- RPS9 (ribosomal protein S9)
- H4C3 (H4 clustered histone 3)
- EEF1B2 (eukaryotic translation elongation factor 1 beta 2)
- RPS28 (ribosomal protein S28)
- HSP90B1 (heat shock protein 90 beta family member 1)
- RPS19 (ribosomal protein S19)
- HTN3 (histatin 3)
- RPS27A (ribosomal protein S27a)
- RPL37A (ribosomal protein L37a)
- RPL18 (ribosomal protein L18)
- RPL18A (ribosomal protein L18a)
- PTMA (prothymosin alpha)
- RPL12 (ribosomal protein L12)
- VIM (vimentin)
- RPL8 (ribosomal protein L8)
- RPS23 (ribosomal protein S23)
- RPS18 (ribosomal protein S18)
- NPM1 (nucleophosmin 1)
- ACTG1 (actin gamma 1)
- YBX1 (Y-box binding protein 1)
- RPL5 (ribosomal protein L5)
- EEF1A1 (eukaryotic translation elongation factor 1 alpha 1)
- RPL36 (ribosomal protein L36)
- RPL28 (ribosomal protein L28)
- MT-ND1 (mitochondrially encoded NADH dehydrogenase 1)
- PFN1 (profilin 1)
- RPS8 (ribosomal protein S8)
- RPS20 (ribosomal protein S20)
- FTH1 (ferritin heavy chain 1)
- RPL23A (ribosomal protein L23a)
- MT-ND5 (mitochondrially encoded NADH dehydrogenase 5)
- LYZ (lysozyme)
- NACA (nascent polypeptide associated complex subunit alpha)
- RPSA (ribosomal protein SA)
- B2M (beta-2-microglobulin)
- RPL10A (ribosomal protein L10a)
- RPL11 (ribosomal protein L11)
- RPS16 (ribosomal protein S16)
- RPS2 (ribosomal protein S2)
- TMSB4X (thymosin beta 4 X-linked)
- RPL14 (ribosomal protein L14)
- MT-ND2 (mitochondrially encoded NADH dehydrogenase 2)
- RPS24 (ribosomal protein S24)
- RPL15 (ribosomal protein L15)
- RPLP2 (ribosomal protein lateral stalk subunit P2)
- RPS27 (ribosomal protein S27)
- TPT1 (tumor protein, translationally-controlled 1)
- RPL37 (ribosomal protein L37)
- RPS14 (ribosomal protein S14)
- RPLP0 (ribosomal protein lateral stalk subunit P0)
- RPL34 (ribosomal protein L34)
- FAU (FAU ubiquitin like and ribosomal protein S30 fusion)
- MT-ATP6 (mitochondrially encoded ATP synthase 6)
- MT-CO3 (mitochondrially encoded cytochrome c oxidase III)
- RPS29 (ribosomal protein S29)
- RPL6 (ribosomal protein L6)
- RPL26 (ribosomal protein L26)
- RPL9 (ribosomal protein L9)
- MT-CO2 (mitochondrially encoded cytochrome c oxidase II)
- MT-CO1 (mitochondrially encoded cytochrome c oxidase I)
- RPL27A (ribosomal protein L27a)
- RPS21 (ribosomal protein S21)
- MT-ND3 (mitochondrially encoded NADH dehydrogenase 3)
- HLA-DRA (major histocompatibility complex, class II, DR alpha)
- RACK1 (receptor for activated C kinase 1)
- RPL13A (ribosomal protein L13a)
- RPLP1 (ribosomal protein lateral stalk subunit P1)
- HMGB1 (high mobility group box 1)
- RPL35 (ribosomal protein L35)
- RPS15A (ribosomal protein S15a)
- MT-ND4 (mitochondrially encoded NADH dehydrogenase 4)
- RPS13 (ribosomal protein S13)
- FTL (ferritin light chain)
- RPS3 (ribosomal protein S3)
- ZG16B (zymogen granule protein 16B)
- RPL21 (ribosomal protein L21)
- HSP90AB1 (heat shock protein 90 alpha family class B member 1)
- RPL41 (ribosomal protein L41)
- RPL19 (ribosomal protein L19)
- RPS5 (ribosomal protein S5)
- RPS11 (ribosomal protein S11)
- RPL30 (ribosomal protein L30)
- RPS15 (ribosomal protein S15)
- TMSB10 (thymosin beta 10)

Gene list: Salivary Gland-b Cell
